GO term: diacylglycerol biosynthetic process
Species: Arabidopsis thaliana
Database: Gene Ontology annotations
Description: The chemical reactions and pathways resulting in the formation of diacylglycerol, a glyceride in which any two of the R groups (positions not specified) are acyl groups while the remaining R group can be either H or an alkyl group.
Identifier: GO:0006651
Synonyms: diacylglycerol anabolism; diacylglycerol biosynthesis; diacylglycerol formation; diacylglycerol synthesis; diglyceride biosynthesis
Parent terms: is a diacylglycerol metabolic process; is a acylglycerol biosynthetic process
Aspect: biological process
Evidence codes: IBA biological aspect of ancestor; IDA direct assay; IMP mutant phenotype; ISS sequence or structural similarity

Genes annotated directly (5):
- LPPepsilon1 (Phosphatidic acid phosphatase (PAP2) family protein): acts upstream of or within, IDA PMID:17652095 | involved in, IBA
- LPPepsilon2 (Phosphatidic acid phosphatase (PAP2) family protein): acts upstream of or within, IDA PMID:17652095 | involved in, IBA
- LPPgamma (Phosphatidic acid phosphatase (PAP2) family protein): acts upstream of or within, IDA PMID:17652095 | involved in, IBA
- AT1G73600 (S-adenosyl-L-methionine-dependent methyltransferases superfamily protein): acts upstream of or within, IMP PMID:29777000
- GPAT9 (glycerol-3-phosphate acyltransferase 9): acts upstream of or within, ISS PMID:16449762
